# kenpaullone

Organism: Homo sapiens
Source: DSigDB
Evidence: PubChem bioassay activity

Targets (24):
- EHMT2 (euchromatic histone lysine methyltransferase 2): Potency 39.8107 uM
- CFTR (CF transmembrane conductance regulator)
- NPC1 (NPC intracellular cholesterol transporter 1): Potency 0.5174 uM
- THPO (thrombopoietin): Potency 0.1585 uM
- CYP1A2 (cytochrome P450 family 1 subfamily A member 2)
- PAK5 (p21 (RAC1) activated kinase 5)
- STK33 (serine/threonine kinase 33)
- PRKN (parkin RBR E3 ubiquitin protein ligase): Potency 2.5929 uM; Potency 5.8048 uM
- RAB9A (RAB9A, member RAS oncogene family): Potency 0.3663 uM
- IL1B (interleukin 1 beta)
- SMARCA2 (SWI/SNF related BAF chromatin remodeling complex subunit ATPase 2)
- PAK4 (p21 (RAC1) activated kinase 4)
- MAPT (microtubule associated protein tau)
- ITPKC (inositol-trisphosphate 3-kinase C)
- GMNN (geminin DNA replication inhibitor): Potency 4.1095 uM; Potency 6.3096 uM
- SMAD3 (SMAD family member 3): Potency 0.92 uM; Potency 2.8184 uM; Potency 2.9093 uM
- NR0B1 (nuclear receptor subfamily 0 group B member 1): IC50 0.83352 uM
- PAK6 (p21 (RAC1) activated kinase 6)
- CYP3A4 (cytochrome P450 family 3 subfamily A member 4): Potency 12.5893 uM
- CYP2D6 (cytochrome P450 family 2 subfamily D member 6 (gene/pseudogene)): Potency 0.3981 uM
- ATAD5 (ATPase family AAA domain containing 5): Potency 0.4108 uM
- HTT (huntingtin): Potency 2.2387 uM; Potency 3.5481 uM
- PIM1 (Pim-1 proto-oncogene, serine/threonine kinase)
- SMN2 (survival of motor neuron 2, centromeric): Potency 11.2202 uM; Potency 15.8489 uM
